sema5a
Homo sapiens, Harmonizome dataset GeneRIF Biological Term Annotations

sema domain, seven thrombospondin repeats (type 1 and type 1-like), transmembrane domain (TM) and short cytoplasmic domain, (semaphorin) 5A. This gene belongs to the semaphorin gene family that encodes membrane proteins containing a semaphorin domain and several thrombospondin type-1 repeats. Members of this family are involved in axonal guidance during neural development. This gene has been implicated as an autism susceptibility gene.[provided by RefSeq, Jan 2010] (NCBI Entrez Gene Database, 9037)

Set type: biological term
Association: gene-biological term associations from literature-supported statements describing functions of genes
Measurement: association by literature curation

Genes (3):
- PLXNB3 (plexin B3)
- RAC1 (Rac family small GTPase 1)
- SEMA5A (semaphorin 5A)
